Organism: Canis lupus familiaris
Source: Gene Ontology annotations
Aspect: biological process
Further genes annotated only to more specific terms: 546
Evidence codes: IEA electronic annotation

Genes annotated directly (3):
- ADCY8 (adenylate cyclase 8): involved in, IEA
- C1QTNF3 (C1q and TNF related 3): involved in, IEA
- G6PC1 (glucose-6-phosphatase catalytic subunit 1): involved in, IEA

GO term: chemical homeostasis
Any biological process involved in the maintenance of an internal steady state of a chemical.
Identifier: GO:0048878
Parent terms: is a homeostatic process
Child terms with annotated genes: carbohydrate homeostasis (86); monoatomic ion homeostasis (340); intracellular chemical homeostasis (364); lipid homeostasis (109); inorganic ion homeostasis (284); multicellular organismal-level chemical homeostasis (22)
